GAD Gene-Disease Associations
Organism: Homo sapiens
Source: Harmonizome
Gene-disease associations curated from genetic association studies

fatty liver; liver neoplasms; peptic ulcer: CYP2C19
  disease cluster belonging to disease group cancer (Genetic Association Database)
carcinoma, squamous cell; esophageal neoplasms; flushing; oesophageal neoplasm; squamous cell carcinoma: ADH1B, ALDH2, GSTM1
  disease cluster belonging to disease group cancer (Genetic Association Database)
adult respiratory distress syndrome; respiratory distress syndrome, adult; sepsis; systemic infection; wounds and injuries: MBL2
  disease cluster belonging to disease group unknown (Genetic Association Database)
deglutition disorders; muscle weakness; myositis, inclusion body: HLA-DRB1
  disease cluster belonging to disease group unknown (Genetic Association Database)
blood pressure; aldosterone: CYP11B2
  disease cluster belonging to disease group cardiovascular (Genetic Association Database)
hiv infections; plague: CCR5
  disease cluster belonging to disease group infection (Genetic Association Database)
familial mediterranean fever; leukemia, myelogenous, chronic, bcr-abl positive; leukemia, myeloid; leukemia, myeloid, acute; myelodysplastic syndromes; myeloid leukemia; polycythemia vera; preleukemia: MEFV
  disease cluster belonging to disease group cancer (Genetic Association Database)
behcet syndrome; disease susceptibility; skin diseases: IL10, IL12RB2, IL23R
  disease cluster belonging to disease group immune (Genetic Association Database)
atrial fibrillation; heart diseases; hypertension; hypertrophy, left ventricular: MMP9
  disease cluster belonging to disease group cardiovascular (Genetic Association Database)
male-pattern baldness: AR, PAX1
  disease cluster belonging to disease group other (Genetic Association Database)
polycystic ovarian syndrome; insulin resistance: IRS1, IRS2
  disease cluster belonging to disease group metabolic (Genetic Association Database)
atrial fibrillation; thrombosis: F5, FGB, SERPINE1
  disease cluster belonging to disease group cardiovascular (Genetic Association Database)
coronary disease; coronary heart disease; hyperhomocysteinemia: CBS, MTHFR
  disease cluster belonging to disease group cardiovascular (Genetic Association Database)
hearing impairment; hearing loss; hearing loss, sensorineural; sensorineural hearing loss: GJB2, NR4A2
  disease cluster belonging to disease group unknown (Genetic Association Database)
periodontitis; thromboangiitis obliterans: CD14, HLA-DPB1, HLA-DRB1
  disease cluster belonging to disease group immune (Genetic Association Database)
melanoma; nevus; skin neoplasms; sunburn: CDKN2A, IRF4, MC1R, MTAP, PLA2G6
  disease cluster belonging to disease group cancer (Genetic Association Database)
birth weight; body weight; diabetes mellitus type ii; diabetes mellitus, type 2; insulin resistance: PPARG
  disease cluster belonging to disease group unknown (Genetic Association Database)
meconium aspiration syndrome; resp distress syndrome neonatal; respiratory distress syndrome, newborn; sleep disorders: ACE
  disease cluster belonging to disease group unknown (Genetic Association Database)
aortic valve stenosis; calcinosis; mitral valve stenosis; renal insufficiency, chronic: CASR
  disease cluster belonging to disease group cardiovascular (Genetic Association Database)
alzheimer disease; alzheimer's disease; cerebral amyloid angiopathy: APOE, TGFB1
  disease cluster belonging to disease group neurological (Genetic Association Database)
birth weight; cerebral palsy; intracranial thrombosis; obstetric labor complications; prenatal exposure delayed effects: F5
  disease cluster belonging to disease group unknown (Genetic Association Database)
hypertension; lung cancer; abdominal aortic aneurysm: GJA4, MMP3, SERPINE1
  disease cluster belonging to disease group cancer (Genetic Association Database)
cerebrovascular disorders; coronary disease; coronary heart disease; diabetes mellitus; hypercholesterolemia; hyperhomocysteinemia; hypertension; retinal vein occlusion; thrombophilia; venous thrombosis: MTHFR
  disease cluster belonging to disease group cardiovascular (Genetic Association Database)
mood response: SLC6A4
  disease cluster belonging to disease group psych (Genetic Association Database)
familial liver adenomatosis: HNF1A
  disease cluster belonging to disease group other (Genetic Association Database)
lymphoma, non-hodgkin; lymphoma, non-hodgkin's; translocation, genetic: BCL2, CCND1, IL10, MYC, TNF
  disease cluster belonging to disease group cancer (Genetic Association Database)
alzheimer's disease; vascular disease: VEGFA
  disease cluster belonging to disease group neurological (Genetic Association Database)
carcinoma, squamous cell; cervical neoplasm; squamous cell carcinoma; uterine cervical neoplasms: HLA-A, HLA-DRB1, TP53, XK
  disease cluster belonging to disease group cancer (Genetic Association Database)
albuminuria; diabetes mellitus, type 1; diabetic nephropathies;: AGTR1
  disease cluster belonging to disease group unknown (Genetic Association Database)
connective tissue diseases; ectopia lentis; marfan syndrome: FBN1
  disease cluster belonging to disease group unknown (Genetic Association Database)
